# regulation of neurotransmitter secretion (GO:0046928)

Organism: Caenorhabditis elegans
Source: WormEnrichr library GO Biological Process 2018
Set type: genes annotated to a Gene Ontology biological process

Genes (15):
mef-2 pag-3 slo-2 nlg-1 inpp-1 slo-1 unc-17 unc-10 unc-26 snt-1 ida-1 unc-18 mctp-1 cpx-1 ric-19
